# LXF 289

Organism: Homo sapiens
Source: Enrichr library DepMap WG CRISPR Screens Broad CellLines 2019
Set type: genes whose CRISPR knockout reduces the fitness of a cancer cell line
Resource: https://depmap.org/

Genes (399):
OXSM, PDCL, TM2D1, CTDNEP1, SCNM1, ESPN, KCTD10, WDR48, DDA1, SPTSSA, DDX17, VPS54, ABHD17A, MTMR3, FOXM1, RAC3, OST4, ARID2, ADAT3, RAB7A, RRAGC, TRIP13, ARF1, TEPSIN, GGN,
SPRR2G, SCYL1, PRKAR1A, PEX26, ZSWIM7, ALG12, AKIRIN1, TMEM167A, RBFA, MAEA, SGPP1, ALG6, COX6A1, SLBP, NRDC, ANP32E, RPUSD3, TM2D2, LIN52, LRRC57, EID2B, GGT1, NFE2L2, REXO2, CEP68,
PRR22, SIMC1, FBXO11, PITRM1, MRPL24, TWF1, PRCC, NSUN4, MARK2, MRPL48, CTBP2, SSB, COMT, PABIR1, RANBP1, KRT17, INS, MGAT1, ATP5PB, ATP5PF, TVP23C, TM9SF2, SAMHD1, FZR1, RBM15,
GEMIN2, MINDY1, EAPP, GIGYF2, RRAGA, YME1L1, MYO18A, CAMLG, CDC42SE1, MEAF6, NDUFS3, KPNA6, NXT1, POLG, S100A11, YTHDF2, HCRTR1, USE1, ACACA, CHTF18, RPL13A, NCOA5, RAB18, PPIAL4D, RBM4,
PIP5K1A, GGCX, JOSD1, GTF2H2, DDX39B, COA6, TMEM82, TSC2, TRMT10C, CTC1, RIF1, SLX9, ARHGEF7, GTF2I, ITGB5, UQCC1, DPM1, ERCC4, MSRB1, CDPF1, PHF23, CDK8, COPS9, MRPL23, MRPL37,
STN1, BRAT1, ZFP36L1, CHRND, MRPL1, CTNNB1, PTAR1, DERL2, GPAT2, SMARCA5, TREML2, ZBTB45, UBE2S, TAF12, XRCC1, PRAMEF5, BRD8, GANAB, MORC2, CD2BP2, DDX28, SNRPB2, ZEB1, THAP7, AP1G1,
UPF3A, DLST, TRAF6, ALG5, GPI, CAD, DHX29, CTU1, ILK, C19orf67, PRKCE, MON2, SACK1H, BRD1, SYVN1, TRMT6, GTPBP10, CYB5R4, SAP130, EPC2, DPPA5, DET1, TOMM70, AHCYL1, TNPO1,
TLE3, LIN54, EXT2, UBE2C, DIDO1, FOSL1, NDUFAF7, PIGT, RELA, LAMTOR1, SLC4A5, TIMM17A, ARID4B, PIGH, PSMF1, AKR7A3, TMEM127, SLC35B2, TNS3, SLC39A10, OPA1, PAK2, MRM3, LCE1E, TIPARP,
CARS2, LTB4R2, FOXL2, COG6, CLCC1, KRT79, COA5, C19orf25, COQ7, RNH1, MRPL44, MYCBP, SPDYE1, MRPL46, SETD5, TBP, DOLPP1, ACTR3, HAX1, UBE2O, ACTG1, RNF103, LCE3A, ZC3H13, SMG8,
SULT2B1, KRTAP21-1, RELB, MAFK, IRS2, ZNF593, HNRNPCL1, KRAS, ARMC5, PRAMEF12, SUCLG1, ATP5F1A, WARS2, USP19, EFR3A, PI4KB, GATC, UGP2, NDUFB3, PCM1, MRPS18C, PTDSS1, TAPT1, MAPRE1, DCPS,
CAND1, LIMS1, MEN1, RPUSD4, CMIP, MT2A, TRIM49C, UMPS, FSAF1, MZF1, MRPL51, SLC33A1, SEC23A, ACOT12, TAF4, WDR83, MRPS28, CCND3, CCNC, OR4N2, RER1, IDH3A, TEAD3, KDSR, PFDN4,
MRM2, OGDH, IER3IP1, TSC22D2, RFWD3, NME6, CCP110, CASZ1, SP1, TIGD1, RNF115, MPHOSPH8, CENPP, ELOVL1, VPS16, RMND5A, MEMO1, CIT, TRMT61A, PNISR, MAPKAP1, SLC4A7, PEX1, NUP58, VPS52,
JUN, RPIA, ARSA, AAAS, E2F3, ACTR5, GTF3C3, LIG1, SLC20A1, SLC3A2, UXS1, HSPA1A, XYLT2, EAF1, ITGAV, ZBTB7A, ZNF24, RNF123, EIF4E2, ENSA, NDUFA10, ARPC2, LSM10, SLC1A5, PMM2,
OR1E2, MTG1, WDR54, MAPK14, CDC25B, ZNHIT1, NCOR1, VPS39, TRIT1, PPP2R2A, CERS2, XPOT, NGDN, DARS2, KIF2C, POLR1G, BIRC6, KMT2B, WBP4, B3GALT6, DLG5, KAT7, SLC25A48, COG7, TAF3,
HS6ST1, ZNF335, MCAT, ZNF629, TBL1XR1, FGFR1, TEAD1, TROAP, PGLYRP1, VPS72, ARMC6, H2BC21, ELOF1, SOS1, USP1, UBIAD1, HNRNPA1L2, H4C15, GET4, PYURF, CHTOP, UBA6, SUCO, MOGS, S100A2,
HERC2, LENG1, PRUNE1, VCPIP1, PEF1, CEP152, NAA30, ATP5MG, ABCG1, CDH2, ACD, MIMS1, NOSIP, DPM3, HNRNPA2B1, RBX1, WWTR1, RAB10, LIAS, LUC7L2, UBQLN1, TRIM37, MRPL22, ALG8
